Organism: Homo sapiens
Source: Enrichr library Rare Diseases AutoRIF Gene Lists
Set type: genes associated with a disease
Resource: https://amp.pharm.mssm.edu/geneshot/

Genes (76):
- RARA (retinoic acid receptor alpha)
- PKD1 (polycystin 1, transient receptor potential channel interacting)
- OLAH (oleoyl-ACP hydrolase)
- STRADA (STE20 related adaptor alpha)
- MARS1 (methionyl-tRNA synthetase 1)
- ARL4C (ARF like GTPase 4C)
- TSC1 (TSC complex subunit 1)
- COL5A1 (collagen type V alpha 1 chain)
- PKD2 (polycystin 2, transient receptor potential cation channel)
- WNT7A (Wnt family member 7A)
- CITED2 (Cbp/p300 interacting transactivator with ED-rich tail 2)
- KERA (keratocan)
- MYH9 (myosin heavy chain 9)
- WNT4 (Wnt family member 4)
- WNT5A (Wnt family member 5A)
- COL3A1 (collagen type III alpha 1 chain)
- NPHS2 (NPHS2 stomatin family member, podocin)
- ABO (ABO, alpha 1-3-N-acetylgalactosaminyltransferase and alpha 1-3-galactosyltransferase)
- SMAD3 (SMAD family member 3)
- CAST (calpastatin)
- ABRA (actin binding Rho activating protein)
- DBH (dopamine beta-hydroxylase)
- GAN (gigaxonin)
- MEFV (MEFV innate immunity regulator, pyrin)
- XPA (XPA, DNA damage recognition and repair factor)
- ABR (ABR activator of RhoGEF and GTPase)
- COL4A3 (collagen type IV alpha 3 chain)
- NPHS1 (NPHS1 adhesion molecule, nephrin)
- TCF3 (transcription factor 3)
- EXT1 (exostosin glycosyltransferase 1)
- LDB1 (LIM domain binding 1)
- FZD6 (frizzled class receptor 6)
- WT1 (WT1 transcription factor)
- SF1 (splicing factor 1)
- CD2 (CD2 molecule)
- POLE (DNA polymerase epsilon, catalytic subunit)
- CTNS (cystinosin, lysosomal cystine transporter)
- C3 (complement C3)
- MYC (MYC proto-oncogene, bHLH transcription factor)
- PAX2 (paired box 2)
- C9 (complement C9)
- KIT (KIT proto-oncogene, receptor tyrosine kinase)
- WIF1 (Wnt inhibitory factor 1)
- GALT (galactose-1-phosphate uridylyltransferase)
- FGFR3 (fibroblast growth factor receptor 3)
- SALL4 (spalt like transcription factor 4)
- GAK (cyclin G associated kinase)
- ACE (angiotensin I converting enzyme)
- LRP5 (LDL receptor related protein 5)
- COL4A5 (collagen type IV alpha 5 chain)
- GSN (gelsolin)
- GALE (UDP-galactose-4-epimerase)
- NR6A1 (nuclear receptor subfamily 6 group A member 1)
- HPRT1 (hypoxanthine phosphoribosyltransferase 1)
- RSPO4 (R-spondin 4)
- REN (renin)
- AK1 (adenylate kinase 1)
- CIC (capicua transcriptional repressor)
- NR5A1 (nuclear receptor subfamily 5 group A member 1)
- WNT3 (Wnt family member 3)
- TBX4 (T-box transcription factor 4)
- AK3 (adenylate kinase 3)
- PITX2 (paired like homeodomain 2)
- COL4A4 (collagen type IV alpha 4 chain)
- LMX1B (LIM homeobox transcription factor 1 beta)
- CYP1B1 (cytochrome P450 family 1 subfamily B member 1)
- CD2AP (CD2 associated protein)
- CASP3 (caspase 3)
- SRI (sorcin)
- NPS (neuropeptide S)
- LAT (linker for activation of T cells)
- ITCH (itchy E3 ubiquitin protein ligase)
- TGFB1 (transforming growth factor beta 1)
- ABL1 (ABL proto-oncogene 1, non-receptor tyrosine kinase)
- PTER (phosphotriesterase related)
- LRP6 (LDL receptor related protein 6)

Gene set: Nail patella syndrome
